# SMAD9 (SMAD family member 9)

Organism: Homo sapiens
Source: ChEA3 tissue library, all tissues
Content: genes co-expressed with the factor in samples of this tissue

Co-expressed genes (300):
CAMK2D, SYT14, EXPH5, RGPD5, TBC1D24, RP11-257I8.1, OR11N1P, OPRD1, INS, KANSL1L, TSPYL1, LYSMD1, ETNK1, RO60, IAPP, CADPS, MARCHF6, PFKFB2, THAP5, RIN2, EXOSC6, CSNK1A1, RNFT2, PRPF38AP1, TULP4,
MORF4L1P5, BBIP1, SCG3, RAB3B, VSIG1, ARL4AP2, MORF4L1, ICA1L, ADCYAP1, PPP1CB, ZNF891, PCDHA10, RP11-134E15.1, SRSF6, TMEM33, CALM2, CADM1, ERO1B, DPYSL2, BTC, ZNF66, PHACTR2, SLC29A4, FNIP1, FOXA2,
LIN7C, ABCC8, N4BP2L2, MEI4, KATNAL1, HIGD1B, RUNX1T1, SGSM1, CDC42BPA, MAGI2, CEP112, PTEN, MAPK10, NDUFB4P3, TMED4, AMER3, PABPC1P11, KLHL28, ZNF826P, ZBTB20, FAM76A, RIMS2, TMEM106B, PNMA2, UBA6,
TBC1D32, SEC22B, SLX4IP, SAR1A, SCD5, PCDHA4, PDS5B, CXADR, STRN3, ANKRD40, ADNP, FGD4, RRAGD, AGO3, CFAP69, ZNF793, ALG11, NRXN1, ZNF286B, RUFY3, RP4-590F24.1, PIAS2, SPATA6L, OLA1P3, ZBTB8B,
RP4-635E18.9, G6PC2, TNRC6B, SEPTIN7P2, MRLN, GVQW1, MIER1, ZNF704, TOR1AIP2, FAM222A, MCC, UBE4A, MAP3K13, FBXO48, BEX1, TRAPPC2, TMC2, AEBP2, AC063976.7, ZNF397, RP11-229P13.2, LCLAT1, GDAP1, ATRX, PTGR2,
ENAH, CFAP92, FAM171B, ARSK, MRPL42, INTU, SUGT1, NEUROD1, RP5-1000K24.2, SGCB, ZNF382, RP13-401N8.3, CPE, TBL1XR1, GCNT4, ASPA, FAXC, TMEM150C, PAAF1, LSM12, NHSL1, CCNB3P1, ESRRG, LINC02898, ZNF677,
ZNF91, SCGN, GAN, KSR2, RAB33B, HMGCLL1, CBR4, CEBPZOS, KCNV1, SLC16A12, TMEM41B, TXNL1, POGZ, SCG5, RANBP17, KCNJ6, PTPRN, NCMAP, RAD52, GPR157, TCF4, MEIS2, SOX4, SRGAP2C, SEZ6L,
ZNF124, RP11-497K15.1, KIF21A, WFDC1, CHP1, INSR, BEX5, EN2, SLC30A7, PCLO, HTN1, ZNF559, VEZT, ZNF252P, NEXMIF, SHISAL2B, MCF2L2, ZNF605, RP11-646I6.3, GPR137C, CCDC90B, COL28A1, CBX5, TTC3, DNAJC28,
RALYL, RIC3, ASB3, ZNF483, SDCBPP2, SEMA5A, FAM221A, ZNF570, EML5, CHD7, NSUN6, TRA2A, PTBP2, FBXL20, CEP15, CYP27C1, KIRREL3, ZNF713, YWHAQP5, IMMP1L, PPP1R9A, MGAT4C, ZC2HC1A, NKX2-2, ZNF587,
ZNF714, RGPD6, RSPH14, PDE6B, SGCE, WDR17, TSPAN7, RP11-385J1.3, MYLK3, STARD9, PLCXD3, DNAJC24, RP11-307A17.2, SNAPC3, FNBP1L, DCUN1D4, SLC35G2, MARCKS, ST18, SLC30A8, NBEA, PAFAH1B2, CDH8, NREP, RGSL1,
TCF23, ZNF568, CCDC122, ZNF527, GABPB2, OR7D2, ZNF347, PFN2, KIF6, EML1, AP006285.1, AP006285.2, CNOT9, REV3L, C3orf70, ZNF462, KIF3A, AC008072.1, WSB1, AP002962.1, ARL10, PYGO1, RP11-286N22.8, RP11-551L14.4, FRK,
MARK1, GSTA4, LYRM2, USP9Y, RP11-648O15.1, PGBD2, CACNA1D, RBM28, TRMT9B, CSPG4P12, TIAM2, HLTF, ABCA9, SRSF12, METTL6, ZNF470, CHD9, SRP9, ZNF835, RHOBTB3, R3HDM2, PALS2, CASD1, C4orf36, SENP5
